# Classic progressive supranuclear palsy syndrome ORPHA:240071

Organism: Homo sapiens
Source: Enrichr library Orphanet Augmented 2021
Set type: genes associated with a disease
Resource: http://www.orphadata.org/

Genes (101):
FUT9, TMEM145, CELF4, CPLX2, HS6ST3, CRHR1, TTC9B, SCRT1, ELMOD1, MAPK4, INSYN1, NXPH1, ATP2B3, ABCC8, ACTL6B, CAMK2B, KCNJ9, LONRF2, UNC79, MAST1, ANKS1B, SYP, SNAP91, CELF5, PPFIA2,
CHD5, NCAN, AP3B2, APLP1, AKAP6, RBFOX1, KCNC2, SRCIN1, MYT1L, PEX5L, GARNL3, DPYSL5, GRID1, VSTM2A, CADM2, ZDHHC22, GALNT16, CNTFR, ELAVL3, EFR3B, GFAP, ADCYAP1R1, CAMK2A, SRRM4, SNCB,
TTYH1, PPP2R2C, HAPLN2, CASKIN1, ATCAY, TLCD3B, SEPTIN3, NSG2, CNTN2, MAPK8IP2, CDK5R2, NTRK3, CDH22, MAPT, DIRAS2, AMER2, SPTBN4, FRRS1L, MMD2, GRIK3, ADCY1, NOVA1, SLC1A2, PSD2, TCEAL6,
MYT1, GDAP1L1, GRIA2, CLVS2, SCN3B, CELF3, TNR, BRSK2, LRP1B, SVOP, GABRG2, PAK5, LRRTM3, BSN, DLG2, NDRG4, ARHGDIG, ADGRA1, KCNC1, RAB6B, STMN4, HTR5A, HRH3, KCNQ2, ATP1B2,
BRINP2
